# regulation of synapse structure or activity

Organism: Homo sapiens
Source: miEAA, miRPathDB GO Biological process mature

microRNAs (16):
hsa-miR-6825-5p, hsa-miR-4700-5p, hsa-miR-8089, hsa-miR-448, hsa-miR-6763-5p, hsa-miR-200c-3p, hsa-miR-153-3p, hsa-miR-939-5p, hsa-miR-105-5p, hsa-miR-451a, hsa-miR-185-5p, hsa-miR-3150a-3p, hsa-miR-128-1-5p, hsa-miR-3129-3p, hsa-miR-4667-5p, hsa-miR-1343-5p
